amelogenesis imperfecta
Homo sapiens, GenCC gene-disease validity submissions

Identifier: MONDO:0019507

Genes (2):
- COL17A1 (collagen type XVII alpha 1 chain): moderate (autosomal dominant, Ambry Genetics)
- WDR72 (WD repeat domain 72): definitive (autosomal recessive, ClinGen) PMID:19853237 PMID:21196691
